# retinitis pigmentosa 26

Organism: Xenopus laevis
Source: Alliance of Genome Resources disease annotations
Evidence codes: IEA electronic annotation

A retinitis pigmentosa that has material basis in mutation in the CERKL gene on chromosome 2q31.

Associated genes (2):
- cerkl.L (CERK like autophagy regulator L homeolog): implicated via orthology, IEA based on CERKL (Hsa)
- cerkl.S: implicated via orthology, IEA based on CERKL (Hsa)

Identifier: DOID:0110368
Synonyms: CERKL-RELATED DISORDER; CERKL-RELATED DISORDERS; RETINITIS PIGMENTOSA TYPE 26; RP26
Parent terms: is a autosomal recessive disease; is a retinitis pigmentosa
